Abnormality of the hand
Homo sapiens, Human Phenotype Ontology gene annotations

An abnormality affecting one or both hands.

Identifier: HP:0001155
Synonyms: Abnormal hands; Hand anomalies; Hand deformities
Parent terms: is a Abnormality of the upper limb
Child terms with annotated genes: Abnormal finger morphology (1310); Abnormality of the musculature of the hand (131); Abnormal hand morphology (1120); Abnormality of hand joint mobility (56); Joint contracture of the hand (300); Abnormal palm morphology (539)
Further genes annotated only to more specific terms: 1629

Genes with this phenotype in their diseases (48):
- IL2RA (interleukin 2 receptor subunit alpha): Rheumatoid factor-negative polyarticular juvenile idiopathic arthritis (ORPHA:85408, occasional)
- POFUT1 (protein O-fucosyltransferase 1): Dowling-Degos disease (ORPHA:79145, occasional)
- KCNA1 (potassium voltage-gated channel subfamily A member 1): episodic ataxia type 1 (OMIM:160120)
- DGCR8 (DGCR8 microprocessor complex subunit): velocardiofacial syndrome (OMIM:192430)
- PNPLA6 (patatin like domain 6, lysophospholipase): Laurence-Moon syndrome (OMIM:245800)
- POGLUT1 (protein O-glucosyltransferase 1): Dowling-Degos disease (ORPHA:79145, occasional)
- TREM2 (triggering receptor expressed on myeloid cells 2): polycystic lipomembranous osteodysplasia with sclerosing leukoencephalopathy 1 (OMIM:221770)
- SLC35A2 (solute carrier family 35 member A2): SLC35A2-CDG (ORPHA:356961, frequent)
- GJB6 (gap junction protein beta 6): Clouston syndrome (OMIM:129500)
- GLA (galactosidase alpha): Fabry disease (OMIM:301500)
- CYP27A1 (cytochrome P450 family 27 subfamily A member 1): Cerebrotendinous xanthomatosis (ORPHA:909, occasional)
- MED13L (mediator complex subunit 13L): Developmental delay-facial dysmorphism syndrome due to MED13L deficiency (ORPHA:369891, occasional)
- TYROBP (transmembrane immune signaling adaptor TYROBP): polycystic lipomembranous osteodysplasia with sclerosing leukoencephalopathy 1 (OMIM:221770)
- RRM2B (ribonucleotide reductase regulatory TP53 inducible subunit M2B): Mitochondrial neurogastrointestinal encephalomyopathy (ORPHA:298, frequent)
- CD247 (CD247 molecule): Rheumatoid factor-negative polyarticular juvenile idiopathic arthritis (ORPHA:85408, occasional)
- DGCR2 (DiGeorge syndrome critical region gene 2): velocardiofacial syndrome (OMIM:192430)
- POR (cytochrome p450 oxidoreductase): Congenital adrenal hyperplasia due to cytochrome P450 oxidoreductase deficiency (ORPHA:95699, occasional)
- PUF60 (poly(U) binding splicing factor 60): Intellectual disability-cardiac anomalies-short stature-joint laxity syndrome (ORPHA:508498, frequent); 8q24.3 microdeletion syndrome (ORPHA:508488, frequent)
- HK1 (hexokinase 1): Charcot-Marie-Tooth disease type 4G (ORPHA:99953, frequent)
- LIG3 (DNA ligase 3): Mitochondrial neurogastrointestinal encephalomyopathy (ORPHA:298, frequent)
- TBX1 (T-box transcription factor 1): velocardiofacial syndrome (OMIM:192430)
- PTPN2 (protein tyrosine phosphatase non-receptor type 2): Rheumatoid factor-negative polyarticular juvenile idiopathic arthritis (ORPHA:85408, occasional)
- ASAH1 (N-acylsphingosine amidohydrolase 1): Farber disease (ORPHA:333, occasional)
- PSENEN (presenilin enhancer, gamma-secretase subunit): Dowling-Degos disease (ORPHA:79145, occasional)
- BMP4 (bone morphogenetic protein 4): microphthalmia with brain and digit anomalies (OMIM:607932)
- SPART (spartin): Autosomal recessive spastic paraplegia type 20 (ORPHA:101000, frequent)
- POLG (DNA polymerase gamma, catalytic subunit): Mitochondrial neurogastrointestinal encephalomyopathy (ORPHA:298, frequent)
- TRIO (trio Rho guanine nucleotide exchange factor): Micrognathia-recurrent infections-behavioral abnormalities-mild intellectual disability syndrome (ORPHA:476126, occasional)
- MBTPS2 (membrane bound transcription factor peptidase, site 2): Ichthyosis follicularis-alopecia-photophobia syndrome (ORPHA:2273, occasional)
- MFN2 (mitofusin 2): Autosomal dominant Charcot-Marie-Tooth disease type 2A2 (ORPHA:99947, frequent)
- DGCR6 (DiGeorge syndrome critical region gene 6): velocardiofacial syndrome (OMIM:192430)
- ANKRD55 (ankyrin repeat domain 55): Rheumatoid factor-negative polyarticular juvenile idiopathic arthritis (ORPHA:85408, occasional)
- KRT5 (keratin 5): Dowling-Degos disease (ORPHA:79145, occasional)
- PTRH2 (peptidyl-tRNA hydrolase 2): Infantile multisystem neurologic-endocrine-pancreatic disease (ORPHA:456312, frequent)
- PTPN6 (protein tyrosine phosphatase non-receptor type 6): Sweet syndrome (ORPHA:3243, frequent)
- RAB3GAP2 (RAB3 GTPase activating non-catalytic protein subunit 2): Cataract-intellectual disability-hypogonadism syndrome (ORPHA:1387, frequent)
- ATP7B (ATPase copper transporting beta): Wilson disease (ORPHA:905, very frequent)
- NEFL (neurofilament light chain): Charcot-Marie-Tooth disease type 1F (ORPHA:101085, frequent)
- KMT2A (lysine methyltransferase 2A): Wiedemann-Steiner syndrome (ORPHA:319182, occasional)
- PTPN22 (protein tyrosine phosphatase non-receptor type 22): Rheumatoid factor-negative polyarticular juvenile idiopathic arthritis (ORPHA:85408, occasional)
- TYMP (thymidine phosphorylase): Mitochondrial neurogastrointestinal encephalomyopathy (ORPHA:298, frequent)
- STAT4 (signal transducer and activator of transcription 4): Rheumatoid factor-negative polyarticular juvenile idiopathic arthritis (ORPHA:85408, occasional)
- ESS2 (ess-2 spliceosome associated protein): velocardiofacial syndrome (OMIM:192430)
- RAB3GAP1 (RAB3 GTPase activating protein catalytic subunit 1): Cataract-intellectual disability-hypogonadism syndrome (ORPHA:1387, frequent)
- SATB2 (SATB homeobox 2): SATB2-associated syndrome due to a pathogenic variant (ORPHA:576283, occasional)
- SLURP1 (secreted LY6/PLAUR domain containing 1): Mal de Meleda (ORPHA:87503, very frequent)
- MEFV (MEFV innate immunity regulator, pyrin): Sweet syndrome (ORPHA:3243, frequent)
- IL2RB (interleukin 2 receptor subunit beta): Rheumatoid factor-negative polyarticular juvenile idiopathic arthritis (ORPHA:85408, occasional)

Genes in whose patients this phenotype was looked for and not seen (1):
- CDH3 : congenital hypotrichosis with juvenile macular dystrophy (OMIM:601553, 0/1)
